Relations of Homo sapiens OLA1 in MSigDB transcription factor motif sets, through Pathway Commons

OLA1 has its expression controlled by AR; BPTF; FOXO4; TCF3.